Organism: Saccharomyces cerevisiae S288C
Source: Saccharomyces Genome Database phenotype annotations

Genes whose perturbation gives this phenotype (24):
- ARE1 (sterol acyltransferase): null, classical genetics, reduced incorporation of glycerol into triacylglycerol PMID:10747858
- ATG15 (triglyceride lipase ATG15): null, classical genetics, reduced accumulation of triacylglycerol PMID:26061644
- ATG8 (ubiquitin-like protein ATG8): null, classical genetics, strong 47% reduction in the accumulation of triacylglycerol relative to wt PMID:34315498
- DGA1 (diacylglycerol O-acyltransferase): null, classical genetics PMID:11751875; overexpression, classical genetics, TAG levels are reduced relative to wt cells overexpressing DGA1 PMID:41655915
- FAS1 (tetrafunctional fatty acid synthase subunit FAS1): null, classical genetics PMID:10341423
- GPT2 (bifunctional glycerol-3-phosphate/glycerone-phosphate O-acyltransferase GPT2): null, classical genetics, moderate reduction in the accumulation of triacylglycerol relative to wt PMID:34315498
- GSY1 (glycogen (starch) synthase GSY1): null, classical genetics, nitrogen-limited, strong 50% reduction in the accumulation of triacylglycerol relative to wt PMID:34315498
- IMO32 (Imo32p): overexpression, classical genetics, decreased triacylglycerol content PMID:28465236
- LRO1 (phospholipid:diacylglycerol acyltransferase): null, classical genetics, reduced incorporation of both oleate and glycerol into triacylglycerol PMID:10747858
- MGL2 (putative carboxylic ester hydrolase): overexpression, classical genetics PMID:26991558
- NEM1 (Nem1-Spo7 phosphatase catalytic subunit NEM1): null, classical genetics, stationary phase, marked decrease, relative to wt, by stationary phase PMID:24196957; null, classical genetics, decreased accumulation of TAG (~70%) in stationary phase cells PMID:27044741; null, classical genetics, 75% reduction in the accumulation of triacylglycerol relative to wt PMID:34315498; 1 more
- OPI1 (transcriptional regulator OPI1): null, classical genetics, moderate reduction in the accumulation of triacylglycerol relative to wt PMID:34315498
- PAH1 (phosphatidate phosphatase PAH1): null, classical genetics, stationary phase, >95% decrease, relative to wt, by stationary phase PMID:24196957; null, classical genetics, 79% reduction in the accumulation of triacylglycerol relative to wt PMID:34315498; null, classical genetics, levels of TAG reduced from 20% of total lipids in wt cells to 3% in the null mutant PMID:39009344
- RPA12 (DNA-directed RNA polymerase I core subunit RPA12): overexpression, classical genetics PMID:27637775
- RRI1 (COP9 signalosome catalytic subunit RRI1): null, classical genetics, reduced quantity of triglycerides PMID:32077151
- SCH9 (serine/threonine protein kinase SCH9): null, classical genetics, levels of triacylglycerol and other neutral lipids PMID:19424415
- SCT1 (bifunctional glycerol-3-phosphate/glycerone-phosphate O-acyltransferase SCT1): null, classical genetics, moderate reduction in the accumulation of triacylglycerol relative to wt PMID:34315498
- SEI1 (seipin): null, classical genetics, strong decrease in the accumulation of triacylglycerol relative to wt PMID:34315498
- SHM2 (glycine hydroxymethyltransferase SHM2): null, homozygous diploid PMID:36627750
- SPO7 (Nem1-Spo7 phosphatase regulatory subunit SPO7): null, classical genetics PMID:34617598
- TGL2 (triglyceride lipase): overexpression, classical genetics, cerulenin (10μg/ml), reduced accumulation of triacylglycerol (TAG) relative to wt in cells treated with cerulenin to inhi PMID:19959834
- TPS1 (alpha,alpha-trehalose-phosphate synthase (UDP-forming) TPS1): null, classical genetics, strong reduction in the accumulation of triacylglycerol (TAG); 37% of the TAG content observed in wt PMID:34315498
- UBX2 (Ubx2p): null, classical genetics, reduced relative to wild type; 50% PMID:22454508
- ZRT1 (high-affinity Zn(2+) transporter ZRT1): null, classical genetics, reduction in TAG levels, while levels are elevated in wt cells after cadmium treatment PMID:26999708

Phenotype: chemical compound accumulation: decreased (triglyceride)
Parent terms: is a chemical compound accumulation: decreased
